PMC9616467-DataSheet2.xlsx-18 Up pathways-Unnamed 4
Homo sapiens, Enrichr library Rummagene signatures

Study: PMC9616467
Set type: gene sets mined from supplementary tables of open-access papers
Resource: https://rummagene.com/

Labelled up (132):
SESN3, CFTR, GALNT2, PIP5K1B, PGS1, CTSH, LY96, POT1, HMGCS2, HSP90B2P, CYP17A1, FGF8, SLU7, IFNAR1, GTF2F2, JAG1, NEGR1, TLR4, IRAK4, FGF18, LEPR, NMNAT3, CLDN3, FBP1, PSME3,
THBS2, HSD3B1, TECR, COL3A1, CXCL12, UGT1A1, C3AR1, NPC1, RAD52, CD164, EGFR, RAB11FIP3, PRPS2, LIPC, XYLB, TNFSF10, IL13RA2, COL14A1, AREG, HPGDS, TAT, PLG, GALNT16, PLCB2, GPD1,
GNA12, NANP, IL11RA, GNPTAB, HTR2C, APAF1, BMPR1A, STX19, CLDN1, PIK3R1, DHRS3, ACAT2, HLCS, PAH, SGPP1, IL18, SSX2IP, HSD3B2, CP, HMMR, ITGB2, ROCK1, TSHR, IL20RA, ATP2B2,
NCAM1, BCAT1, CHMP2B, RDH10, CDH1, RAB11FIP4, CES1, KYNU, RAB31, F2, E2F5, GLUL, COP1, TNFRSF1B, TLR7, CES1P1, LMO7, ACSL5, ALG6, IGF1, GPT2, PDGFRA, HSP90B1, ALDOB, CFLAR,
ACSS1, SFRP2, HS6ST2, HTR4, SHC4, PCK1, DPYS, MAPDA, ADCY8, GALNT17, ITGA9, FAH, PIK3CD, AP2A2, GDF5, ALDH1A3, PLPP3, PDE1A, SRC, VIPR1, CAMKK2, SHC2, FANCL, HERC4, FGFR3,
FLT1, FSHR, PLCB4, FUCA2, SDC4, VTN, GNE
